Organism: Caenorhabditis elegans
Source: WormEnrichr library Anatomic Associations WormBase 2018
Set type: genes associated with an anatomical structure

Genes (11):
- cam-1 (Tyrosine-protein kinase receptor cam-1)
- che-7 (Innexin)
- dkf-2 (Serine/threonine-protein kinase dkf-2)
- dop-5 (G-protein coupled receptors family 1 profile domain-containing protein)
- eat-4 (Major facilitator superfamily (MFS) profile domain-containing protein;putative vesicular glutamate transporter eat-4)
- inx-19 (Innexin-19)
- ncr-1 (NPC intracellular cholesterol transporter 1 homolog 1)
- pdf-1 (Pigment dispersing factor homolog pdf-1)
- sax-7 (Fibronectin type-III domain-containing protein;Neuroglian)
- srab-12 (Serpentine Receptor, class AB (class A-like))
- unc-9 (Innexin;Innexin unc-9)

Gene set: ADAR(WBbt:0004011)
